Organism: Homo sapiens
Source: ChEA3 tissue library, muscle
Content: genes co-expressed with the factor in samples of this tissue

Co-expressed genes (300):
ZBTB44, PCM1, BRD10, TDRD3, ELF2, AC013461.1, PTPN4, RMND5A, PCMTD1, CLASP2, PPM1A, GCFC2, KIAA0232, UBR3, PYGO1, PRKAA2, NR3C2, USP47, REV1, SNX13, USP15, UBE3A, SP4, VWA8, KIF1B,
SAR1B, ATE1, ANO5, ZC3H6, DPP8, PPP2R3A, USP24, USP25, TOGARAM1, KLHL24, ZNF248, MRPS30, N4BP2L2, HECTD1, SYNJ2BP, HIPK3, UBR2, SOS2, NHLRC2, UBN2, ZNF780B, ATP8A1, RALGAPA1, CDKAL1, PPP1R3A,
DENND1B, ZYG11B, DMD, MBNL1, NR1D2, KPNA4, RAB21, USP13, USF3, FBXW7, TUT4, CUL5, GOLGA4, CNOT4, SMAD4, PATJ, BICRAL, LNPEP, APPL1, SPPL2A, RC3H1, PLCL2, AKAP9, DDI2, CEP350,
BLTP1, CCSER2, MTPAP, DBT, VEZT, DYRK1A, AFF1, CMYA5, RP11-213G2.3, PEX1, TXLNB, MED13, ROCK2, STX17, PIAS2, PDE4DIP, RPS6KA3, QKI, ASH1L, ZNF181, KTN1, ACOX1, VPS13A, EXOC6, MTMR10,
ELK4, TNKS2, IKZF2, KLHL31, B3GALNT2, FOXN3, MTUS1, BKGD, KANSL1L, MPP7, SLC7A2, TMEM170B, ESR1, MIA2, TCP11L2, CLASP1, WDR7, TTC21B, NFIA, GPBP1L1, KRIT1, CPEB3, SOX6, NDUFS1, CEP68,
SLCO5A1, NEB, RORA, RBM41, AMY2B, CLPX, AKAP6, SVIL, TTN, MYPN, HERC1, FAM185A, RNF144B, VPS13D, TTBK2, CACUL1, ATOSA, IDE, EPS15, CLIP1, ABCA5, ARMC8, LMOD2, USO1, JAK2,
OXNAD1, ATG14, AGO4, FOXJ3, DPH6, ZFYVE9, INO80D, ZNF507, KIAA0408, EPC1, ETFBKMT, SLMAP, CBR4, KRR1, SYNE2, MARCHF6, NEU3, MAP2K6, PCBD2, ZNF41, ANKAR, SSH2, RALGAPA2, AGTPBP1, KMT2C,
SETBP1, PPM1L, GPATCH2L, ZFX, SFMBT1, TRDN, RASGRP3, ZNF808, ZFP3, FBXO40, ZNF680, ATG2B, SIX4, KAT2B, PDE7A, FILIP1L, CIPC, PPARA, BRWD1, EGF, PDE4D, FAM13C, FHIP1A, PTGR3, RRAGD,
PPP1R9A, MORC3, ZC3H12C, GIGYF2, ARK2N, MRTFB, RB1CC1, RNF115, GHR, ZBTB20, CACNA2D1, MGAT4A, KLHL8, ZNF407, KIF13A, ZNF573, ZNF25, THAP9, MLH3, NAA25, ZNF776, RCOR3, MYBPC1, VPS13C, OMA1,
TMCC1, HLF, PEX13, CRBN, CH17-472G23.4, CLK4, ANKRD12, ATF7IP, SNX27, YTHDC2, PCCA, FBXL4, ALDH6A1, SCAPER, OTUD4, TMLHE, INSR, SIM1, FBXO34, DNAJC16, GUF1, LIMCH1, LIFR, ANKRD26, ANK2,
SLC49A4, MITF, ZNF652, ARIH1, FYTTD1, RRP15, SMARCA2, ZNF577, PRKG1, KALRN, MYOM2, EYA4, DTNA, NAA30, FXR1, RABEP1, ZNF91, GTF2IRD2B, FGGY, THRB, RHOT1, F8, ZNF17, PLCL1, PHTF2,
ASB11, PM20D2, LRRC2, MTR, XK, CNST, KDM7A, ZNF510, PAIP2B, YPEL2, PTCD3, LRPPRC, USP38, CEP85L, TCAIM, HOMER1, ENAM, CCDC91, NAA16, GIN1, TFDP2, NUDT3, AKAP19, LONRF2, RBL1

Transcription factor: ZNF33A (zinc finger protein 33A)
